hydroxyapatite binding
Homo sapiens, Gene Ontology annotations

Binding to hydroxyapatite, the calcium phosphate mineral of formula Ca10(PO4)6(OH)2 found both in rocks of nonorganic origin and as a component of bone and dentin.

Identifier: GO:0046848
Synonyms: hydroxylapatite binding
Parent terms: is a small molecule binding
Aspect: molecular function
Evidence codes: IBA biological aspect of ancestor; IDA direct assay; IEA electronic annotation; ISS sequence or structural similarity; NAS non-traceable author statement

Genes annotated directly (5):
- AMELX (amelogenin X-linked): enables, IEA; ISS PMID:1734713
- BGLAP (bone gamma-carboxyglutamate protein): enables, NAS PMID:10486212; IBA
- CEMP1 (cementum protein 1): enables, IDA PMID:19393626
- HACD1 (3-hydroxyacyl-CoA dehydratase 1): enables, IDA PMID:22067203
- STATH (statherin): enables, NAS PMID:1741693; IEA
